proline:sodium symporter activity
Canis lupus familiaris, Gene Ontology annotations

Enables the transfer of a solute or solutes from one side of a membrane to the other according to the reaction: proline(out) + Na+(out) = proline(in) + Na+(in).

Identifier: GO:0005298
Synonyms: sodium/proline symporter activity
Parent terms: is a amino acid:sodium symporter activity; is a organic acid:sodium symporter activity; is a carboxylic acid transmembrane transporter activity
Aspect: molecular function
Evidence codes: IBA biological aspect of ancestor; IEA electronic annotation

Genes annotated directly (3):
- SLC6A15 (solute carrier family 6 member 15): enables, IBA; IEA
- SLC6A20 (solute carrier family 6 member 20): enables, IBA; IEA
- SLC6A7 (solute carrier family 6 member 7): enables, IBA; IEA
